Set: Bronchiectasis
Species: Homo sapiens
Database: Harmonizome dataset DISEASES Text-mining Gene-Disease Association Evidence Scores 2025
Description: A bronchial disease that is a chronic inflammatory condition of one or more bronchi or bronchioles marked by dilatation and loss of elasticity of the walls resulting from damage to the airway wall leading to the formation of small sacs on the bronchial wall and impairment of cilia mobility in the lung. Inflammation of the bronchial wall increases mucus secretion which serves as a breeding ground for bacteria. Bronchiectasis is caused by repeated respiratory infections, immune deficiency disorders, hereditary disorders (cystic fibrosis or primary ciliary dyskinesia), mechanical factors (inhaled object or a lung tumor) or inhaling toxic substances. (Human Disease Ontology, DOID_9563)
Set type: disease
Association: gene-disease associations from automated text-mining of biomedical literature
Measurement: association by text-mining

Genes (702):
CFTR, ELANE, CRP, DNAH5, SERPINA1, DNAH11, CCDC40, DNAI1, CD4, MUC5B, CXCL8, CCDC39, RSPH4A, IL6, RSPH9, TNF, DNAI2, SFTPD, CD8A, CCNO, RSPH1, DNAAF1, MUC1, IL5, IFNG,
MUC5AC, IL1B, DNAAF3, PRTN3, ALB, DNAAF2, MPO, IL13, DRC1, IL4, DOCK8, CTSC, DNAAF5, IL17A, HYDIN, DNAH9, IL10, CD19, DRC2, DNALI1, CTSG, DNAAF4, ELN, SERPINE2, TGFB1,
DRC4, ACE, DNAH1, MCIDAS, SPAG1, ACE2, FOXJ1, TNFRSF13B, IL1A, CSF2, CD27, LRBA, ATP12A, IFIH1, MMP9, ATP4A, NME8, SFTPC, GPT, HSPD1, CFAP298, ZMYND10, SCNN1B, MMP8, IL2,
TRIM21, STAT3, FCGR3B, CSF3, IL5RA, SLPI, OFD1, SLC26A9, BTK, MBL2, FCGR3A, TLR2, TLR4, CFAP300, CXCL10, TSLP, SCGB1A1, CXCR2, IL33, DNASE1, SFTPA2, STAT1, SERPINB10, RPGR, RSPH3,
CAMP, LTF, NCAM1, NPPB, CCL2, RNASE3, PGM3, CR2, BPI, SPEF2, NFKB1, FN1, IFNA1, IL22, SERPINB1, MMP12, PIK3CD, CXCL1, CD40LG, CFAP221, PIK3R1, IL9, BPIFB1, LRRC56, CXCR1,
CKM, CKMT2, CKMT1B, CKB, ABCA3, F2, ICAM1, MMP7, SFTPB, CTLA4, F3, ZNF341, TNFRSF13C, CCL11, TIMP1, IL4R, PTPRC, CCL3, IL18, POSTN, ADA, TOLLIP, CCL5, IL17F, FOXP3,
EGFR, IFNB1, HLA-DRB1, NEK10, MTOR, INS, FAM13A, PDE4A, DNAH7, TNFSF13B, NKX2-1, KCNRG, RAG1, MMP1, PADI4, CCL18, AIRE, GPT2, NLRC4, CD28, PARN, GAPDH, CLEC7A, DNAJB13, NEB,
CCL17, SELL, RAG2, CTSS, TMPRSS2, IFT88, DNAH6, RTEL1, ICOS, SFTPA1, TLR5, SCNN1G, MYD88, CCR7, BPIFA1, IL7, CYBB, ITGAM, AKT1, DHRS2, TYK2, PI3, HPS4, TLR9, PKD1,
DCLRE1C, GAS2L2, CD40, IL7R, CEACAM5, TLR3, RFXANK, ITGB2, CD68, ADRB2, KRT5, CARD9, AK7, CD274, ACTB, PZP, TTR, IL15, IFNA2, PIK3CG, STK4, SAA1, CD38, CARD11, CXCR4,
SPAG6, PXDN, EPX, FGF10, PXDNL, PKD1L1, PIK3CB, MMP2, TERT, PIK3CA, HHAT, CHI3L1, CFAP53, CXCL2, MUC2, FGF7, CD34, SAA2, CLCA1, GATA2, PIGR, IL17RA, CXCL5, IL12RB1, SERPINA3,
NFKBIA, FCN2, LEFTY2, CEACAM8, NFKB2, EGF, PIK3C2A, NLRP3, DNAH8, JUN, SPDEF, ITK, JAK3, INVS, CXCR3, CXCL9, CCL4, PRF1, TINF2, DNAH2, IL2RG, CD86, ATM, CCN2, IFNGR1,
IKBKG, HHIP, ZIC3, SLC11A1, IL21R, SELE, IL1R1, JAK1, CD80, SSB, WAS, SNRNP70, ALK, AGT, IFNA17, VCAM1, SAA2-SAA4, AGBL2, DNAH17, CASP1, TAC1, STK36, ITGAX, MAGT1, CEP164,
SERPINE1, STAT6, MORC3, AICDA, CHIT1, ENO2, AZU1, P2RX3, IL3, HMOX1, IL2RA, PECAM1, HBZ, CYP3A4, GRP, CFAP57, TLR7, LCN2, CAMLG, GC, EDN1, B2M, HLA-DQB1, C3, CTRB2,
MUC4, EXOSC10, SH2D1A, SAA4, CTRB1, IFNGR2, FGF9, FGF16, HPS3, NOD2, SDC1, TLR1, PTX3, IFNA21, TRIM33, IFNA5, LUM, IFNA13, PLG, CD163, IFNA4, IFT46, IFNA16, IFNA10, FGF6,
IFNA8, FGF3, FGF5, FGF18, DEFB4A, FGF22, FGF17, CELA1, CXCR5, FGF4, IFNA7, IFNA14, IFNA6, FGF20, PKD2, CXCL12, ANO1, DAW1, NCF1, SRC, REN, CFAP43, FGF8, MME, USB1,
CARMIL2, TGFA, HPS5, TP53, NCF4, IL6R, CD1B, CD1C, CDIPT, B3GAT1, PDCD1, CXCL13, TTC12, CSF2RB, DKC1, SPAG17, MMP3, CD5, LEP, ESX1, AGTR2, CD69, RAC2, GMNC, DUOX1,
NOS2, CD79A, IL11, FCGRT, RNASE2, ORMDL3, TNFRSF1A, HIF1A, CCL20, MNS1, KNG1, MB, IL31RA, PLCG2, CD63, CCRL2, HP, GZMB, BEST2, FUT4, PADI2, SLC26A4, STAT5B, CCL26, MALT1,
HDAC2, CCR6, TBX21, PDE5A, ADAM17, ADAM33, CD1D, MUC20, CD1A, DYNLRB2, JAK2, CCDC63, CD81, FBN1, IL1RN, MAPK3, DNAH10, RFX2, HMGB1, IRF3, NME5, CLC, ZAP70, CD1E, SELP,
NODAL, ADIPOQ, PRSS57, AGER, AP3B1, TOR1A, ATP11A, HLA-A, ARMC2, CTNNB1, CCR5, PTAFR, LGALS3, MUC7, PF4, DEFB4B, FCN3, CDHR3, RFXAP, KRT19, POMC, HCRT, SMAD2, CFAP74, FURIN,
DPP9, ISG15, FLCN, IGF1, CDH1, CHGA, PTGS2, CYBA, LOC102723407, CSF2RA, CHRNA3, CLEC6A, NHEJ1, STAT4, MRC1, TG, HLA-DQA1, DAND5, SMAD3, LTA, THBD, A2M, CFAP52, SYP, SPAG16,
HARS1, TLR6, MEFV, IRF8, KIF3A, HLA-B, IFNAR1, RFX5, IFT20, BLOC1S3, IRAK4, BCR, MAF, CASP3, CTSL, RO60, FOXA2, IL17RC, PRKACB, HPS6, PTGDR2, TJP1, CCR3, TTC7A, PRKACA,
IKBKB, PRKACG, AQP5, CXCL11, CHIA, STIM1, HARS2, NOS3, CCL22, ORAI1, CFAP44, SHH, CDC42, PIK3C3, AREG, KRT7, BMPR2, CCR2, THSD4, FAS, SLC25A18, STAT2, TNNI3, SPN, SCNN1A,
HLA-C, BCL2, APCS, ERVW-1, SPP1, AFP, TREM1, MUC13, TRPV1, PIH1D1, MSH5, CCL24, RORC, FASLG, PPIG, CST4, TBL1X, SMAD9, ALDH7A1, ARG1, CROCC, SST, CLCA4, FGF2, CLCA2,
CORO1A, CD276, NAPSA, ERV3-1, CFC1, OSM, DUOX2, IKZF1, GATA3, VWF, CELA3B, TNFRSF10A, SYK, FCN1, APIP, TIMP2, ERVFRD-1, PPARG, IFNL1, CCL7, CCDC185, IREB2, CALML5, CTSB, KIT,
STAT5A, IL6ST, CALML4, STING1, CALML6, CALM3, CALML3, CD44, PDGFRA, CMA1, BCL10, S100A12, NKRF, CCL13, IRF2BP2, FBLN5, MARCKS, UNC13D, CBY1, PPBP, NCF2, LTB4R, RAB27A, POLA1, NR3C1,
MALL, PTEN, TNFSF13, EDNRA, SPPL2C, SLC26A3, IRAK1, C5AR1, HMGCR, ENO1, GPX2, TGM2, CKAP2, BLNK, PNP, RABIF, SCARB1, FCGR1A, CD52, FBL, JAGN1, GPX3, SCNN1D, AS3MT, CP,
NBN, TTC29, CCP110, S100A8, TLR8, DNAH12, CD2, STXBP2, DPP4, IFNAR2, BORA, FCGR2A, CSF3R, MYH14, DRC5, RASGRP1, NPHP3, LTA4H, PADI3, HSP90AA1, TNFRSF10B, TRAF6, HGF, H3C12, GNLY,
EPHX1, HSP90AB1, MMP14, DNAH14, CEP290, PDPN, ADA2, CD36, IRF7, KRT8, RELA, KLK15, TBX4, H3-5, H3C13, TTLL11, H3-4, TRPA1, SCARB2, IGLL1, GPX6, EPRS1, GPX8, GPX5, TRPV4,
GPX7, TEKT2
